GO term: fibrinogen binding
Species: Candida tropicalis MYA-3404
Database: Gene Ontology annotations
Description: Binding to fibrinogen, a highly soluble hexameric glycoprotein complex that is found in blood plasma and is converted to fibrin by thrombin in the coagulation cascade.
Identifier: GO:0070051
Parent terms: is a protein-containing complex binding
Aspect: molecular function
Evidence codes: IEA electronic annotation

Genes annotated directly (1):
- PRA1 (Pra1p): enables, IEA
